# heme oxygenase (decyclizing) activity

Organism: Xenopus laevis
Source: Gene Ontology annotations
Aspect: molecular function
Evidence codes: IEA electronic annotation

Catalysis of the reaction: heme b + 3 O2 + 3 reduced [NADPH-hemoprotein reductase] = biliverdin + CO + Fe2+ + H+ + 3 H2O + 3 oxidized [NADPH-hemoprotein reductase].

Genes annotated directly (3):
- hmox2.S (heme oxygenase 2 S homeolog): enables, IEA
- hmox1.L (heme oxygenase 1 L homeolog): enables, IEA
- hmox1.S (heme oxygenase 1 S homeolog): enables, IEA

Identifier: GO:0004392
Synonyms: haem oxygenase (decyclizing) activity
Parent terms: is a oxidoreductase activity, acting on paired donors, with incorporation or reduction of molecular oxygen, reduced flavin or flavoprotein as one donor, and incorporation of one atom of oxygen
